# Platelet Storage Pool Deficiency

Organism: Homo sapiens
Source: Enrichr library DisGeNET
Set type: genes associated with a disease
Resource: https://www.disgenet.org

Genes (21):
- ABCC4 (ATP binding cassette subfamily C member 4 (PEL blood group))
- AP3B1 (adaptor related protein complex 3 subunit beta 1)
- AP3D1 (adaptor related protein complex 3 subunit delta 1)
- BLOC1S5 (biogenesis of lysosomal organelles complex 1 subunit 5)
- BLOC1S6 (biogenesis of lysosomal organelles complex 1 subunit 6)
- CSF3 (colony stimulating factor 3)
- DOCK7 (dedicator of cytokinesis 7)
- DTNBP1 (dystrobrevin binding protein 1)
- F10 (coagulation factor X)
- FLI1 (Fli-1 proto-oncogene, ETS transcription factor)
- GFI1B (growth factor independent 1B transcriptional repressor)
- HOXD13 (homeobox D13)
- HPS1 (HPS1 biogenesis of lysosomal organelles complex 3 subunit 1)
- HPS3 (HPS3 biogenesis of lysosomal organelles complex 2 subunit 1)
- HPS4 (HPS4 biogenesis of lysosomal organelles complex 3 subunit 2)
- HPS5 (HPS5 biogenesis of lysosomal organelles complex 2 subunit 2)
- LYST (lysosomal trafficking regulator)
- RAB27A (RAB27A, member RAS oncogene family)
- RAB27B (RAB27B, member RAS oncogene family)
- RUNX1 (RUNX family transcription factor 1)
- SLC7A11 (solute carrier family 7 member 11)
